Organism: Rattus norvegicus
Source: Rat Genome Database disease ontology annotations
Evidence codes: ISO sequence orthology

Genes annotated directly (1):
- Jak2 (Janus kinase 2): ISO from OMIM

Disease: Thrombocythemia 3
Identifier: DOID:9004276
Synonyms: THCYT3; THROMBOCYTOSIS 3
Parent terms: is a thrombocytosis
